Category: Cytoskeleton: microtubule: tau tubulin kinase
Species: Caenorhabditis elegans
Database: WormCat

Genes (74):
- ZK354.2 (Protein kinase domain-containing protein)
- Y71F9AL.2 (Protein kinase domain-containing protein)
- C14A4.13 (Protein kinase domain-containing protein)
- ttbk-8.1 (non-specific serine/threonine protein kinase)
- F14H3.12 (non-specific serine/threonine protein kinase)
- K11C4.1 (non-specific serine/threonine protein kinase)
- ttbk-8.2 (non-specific serine/threonine protein kinase)
- R10D12.10 (Protein kinase domain-containing protein)
- ttbk-6 (Inactive tau-tubulin kinase ttbk-6)
- kin-35 (Protein kinase domain-containing protein)
- ttbk-2.1 (non-specific serine/threonine protein kinase)
- M7.7 (Protein kinase domain-containing protein)
- F26A1.3 (non-specific serine/threonine protein kinase)
- F38E1.3 (Protein kinase domain-containing protein)
- F10G8.2 (Protein kinase domain-containing protein)
- ZK666.8 (non-specific serine/threonine protein kinase)
- M05D6.1 (Protein kinase domain-containing protein)
- F59A6.4 (Protein kinase domain-containing protein)
- F41G3.5 (non-specific serine/threonine protein kinase)
- ttbk-3 (non-specific serine/threonine protein kinase)
- ZK354.6 (non-specific serine/threonine protein kinase)
- T05C12.1 (Protein kinase domain-containing protein)
- T09B4.7 (pseudo)
- C03C10.2 (Putative casein kinase I C03C10.2)
- K09C6.7 (Protein kinase domain-containing protein)
- ZC581.2 (non-specific serine/threonine protein kinase)
- ZK596.2 (non-specific serine/threonine protein kinase)
- D2024.1 (Protein kinase domain-containing protein)
- C09D4.3 (Protein kinase domain-containing protein)
- C38C3.4 (non-specific serine/threonine protein kinase)
- W03G9.5 (Protein kinase domain-containing protein)
- Y65B4A.9 (Protein kinase domain-containing protein)
- W06F12.3 (non-specific serine/threonine protein kinase)
- K06H7.8 (Putative serine/threonine-protein kinase K06H7.1)
- C50F4.10 (non-specific serine/threonine protein kinase)
- C27D8.1 (Protein kinase domain-containing protein)
- ZK507.3 (pseudo)
- C08F8.6 (non-specific serine/threonine protein kinase)
- tag-191 (Protein kinase domain-containing protein)
- spe-6 (Serine/threonine-protein kinase spe-6)
- F35C11.3 (Protein kinase domain-containing protein)
- Y69F12A.1 (Protein kinase domain-containing protein)
- C05C12.1 (Protein kinase domain-containing protein)
- ttbk-4 (non-specific serine/threonine protein kinase)
- R13H9.6 (Protein kinase domain-containing protein)
- B0218.5 (Protein kinase domain-containing protein)
- K09C6.8 (Protein kinase domain-containing protein)
- ttbk-2.2 (non-specific serine/threonine protein kinase)
- H05L14.1 (Protein kinase domain-containing protein)
- Y39G8C.2 (Protein kinase domain-containing protein)
- ttbk-5 (non-specific serine/threonine protein kinase)
- D2045.5 (non-specific serine/threonine protein kinase)
- T05A7.6 (Protein kinase domain-containing protein)
- T11F8.4 (non-specific serine/threonine protein kinase)
- C49C8.1 (Protein kinase domain-containing protein)
- ttbk-7 (Protein kinase domain-containing protein)
- F54H5.2 (Protein kinase domain-containing protein)
- F22F1.2 (non-specific serine/threonine protein kinase)
- C34B2.3 (Protein kinase domain-containing protein)
- spe-55 (Protein kinase domain-containing protein)
- ZK507.1 (Putative serine/threonine-protein kinase ZK507.1)
- F39F10.2 (non-specific serine/threonine protein kinase)
- F36H12.9 (Protein kinase domain-containing protein)
- C56C10.6 (Protein kinase domain-containing protein)
- T19D12.5 (non-specific serine/threonine protein kinase)
- T15B12.2 (non-specific serine/threonine protein kinase)
- F39F10.3 (non-specific serine/threonine protein kinase)
- F53C3.1 (Protein kinase domain-containing protein)
- F33D11.7 (Protein kinase domain-containing protein)
- C55B7.10 (Protein kinase domain-containing protein)
- F26A1.4 (non-specific serine/threonine protein kinase)
- W09C3.1 (Protein kinase domain-containing protein)
- Y47G6A.13 (non-specific serine/threonine protein kinase)
- B0207.7 (Protein kinase domain-containing protein)
